Organism: Homo sapiens
Source: Enrichr library Rummagene transcription factors
Set type: gene sets mined from supplementary tables of open-access papers
Resource: https://rummagene.com/

Genes (143):
- AKIRIN2 (akirin 2)
- ALG8 (ALG8 alpha-1,3-glucosyltransferase)
- ANLN (anillin, actin binding protein)
- ANP32E (acidic nuclear phosphoprotein 32 family member E)
- ARHGAP11A (Rho GTPase activating protein 11A)
- ARHGEF39 (Rho guanine nucleotide exchange factor 39)
- ARL6IP1 (ARL6 interacting reticulophagy regulator 1)
- ASF1B (anti-silencing function 1B histone chaperone)
- AURKA (aurora kinase A)
- AURKB (aurora kinase B)
- BUB1B (BUB1 mitotic checkpoint serine/threonine kinase B)
- BUB3 (BUB3 mitotic checkpoint protein)
- CALR (calreticulin)
- CCNA2 (cyclin A2)
- CCNB1 (cyclin B1)
- CCNB2 (cyclin B2)
- CDC20 (cell division cycle 20)
- CDC25A (cell division cycle 25A)
- CDC25C (cell division cycle 25C)
- CDC7 (cell division cycle 7)
- CDCA3 (cell division cycle associated 3)
- CDCA8 (cell division cycle associated 8)
- CDK1 (cyclin dependent kinase 1)
- CDK2 (cyclin dependent kinase 2)
- CDKN3 (cyclin dependent kinase inhibitor 3)
- CENPA (centromere protein A)
- CENPE (centromere protein E)
- CENPF (centromere protein F)
- CENPM (centromere protein M)
- CENPO (centromere protein O)
- CEP152 (centrosomal protein 152)
- CEP295 (centrosomal protein 295)
- CEP55 (centrosomal protein 55)
- CIT (citron rho-interacting serine/threonine kinase)
- CKAP2L (cytoskeleton associated protein 2L)
- CKAP5 (cytoskeleton associated protein 5)
- CKS1B (CDC28 protein kinase regulatory subunit 1B)
- CKS2 (CDC28 protein kinase regulatory subunit 2)
- CSE1L (chromosome segregation 1 like)
- DCP2 (decapping mRNA 2)
- DEPDC1 (DEP domain containing 1)
- DEPDC1B (DEP domain containing 1B)
- DLGAP5 (DLG associated protein 5)
- E2F3 (E2F transcription factor 3)
- ENC1 (ectodermal-neural cortex 1)
- ERI2 (ERI1 exoribonuclease family member 2)
- ESCO2 (establishment of sister chromatid cohesion N-acetyltransferase 2)
- ESPL1 (extra spindle pole bodies like 1, separase)
- EXOSC6 (exosome component 6)
- FBXO5 (F-box protein 5)
- FIGN (fidgetin, microtubule severing factor)
- FOXM1 (forkhead box M1)
- GTSE1 (G2 and S-phase expressed 1)
- H2AX (H2A.X variant histone)
- H2AZ1 (H2A.Z variant histone 1)
- HASPIN (histone H3 associated protein kinase)
- HJURP (Holliday junction recognition protein)
- HMMR (hyaluronan mediated motility receptor)
- HNRNPUL1 (heterogeneous nuclear ribonucleoprotein U like 1)
- ID3 (inhibitor of DNA binding 3)
- INCENP (inner centromere protein)
- IQGAP3 (IQ motif containing GTPase activating protein 3)
- KDM4D (lysine demethylase 4D)
- KDM4E (lysine demethylase 4E)
- KDM4F (lysine demethylase 4F (putative))
- KIF11 (kinesin family member 11)
- KIF14 (kinesin family member 14)
- KIF15 (kinesin family member 15)
- KIF18A (kinesin family member 18A)
- KIF20B (kinesin family member 20B)
- KIF23 (kinesin family member 23)
- KIF2C (kinesin family member 2C)
- KIF4A (kinesin family member 4A)
- KIF4B (kinesin family member 4B)
- KNL1 (kinetochore scaffold 1)
- KPNA2 (karyopherin subunit alpha 2)
- LMNB1 (lamin B1)
- LSM3 (LSM3 homolog, U6 small nuclear RNA and mRNA degradation associated)
- LSM5 (LSM5 homolog, U6 small nuclear RNA and mRNA degradation associated)
- MAD2L1 (mitotic arrest deficient 2 like 1)
- MARCKS (myristoylated alanine rich protein kinase C substrate)
- MED30 (mediator complex subunit 30)
- MIS18BP1 (MIS18 binding protein 1)
- MSH5 (mutS homolog 5)
- MXD3 (MAX dimerization protein 3)
- MZT1 (mitotic spindle organizing protein 1)
- NASP (nuclear autoantigenic sperm protein)
- NCAPD2 (non-SMC condensin I complex subunit D2)
- NCAPG (non-SMC condensin I complex subunit G)
- NCAPG2 (non-SMC condensin II complex subunit G2)
- NCAPH (non-SMC condensin I complex subunit H)
- NDC80 (NDC80 kinetochore complex component)
- NEIL3 (nei like DNA glycosylase 3)
- NET1 (neuroepithelial cell transforming 1)
- NUCKS1 (nuclear casein kinase and cyclin dependent kinase substrate 1)
- NUF2 (NUF2 component of NDC80 kinetochore complex)
- NUMA1 (nuclear mitotic apparatus protein 1)
- NUP35 (nucleoporin 35)
- NUSAP1 (nucleolar and spindle associated protein 1)
- PAN2 (poly(A) specific ribonuclease subunit PAN2)
- PARPBP (PARP1 binding protein)
- PIF1 (PIF1 5'-to-3' DNA helicase)
- PIMREG (PICALM interacting mitotic regulator)
- PLGRKT (plasminogen receptor with a C-terminal lysine)
- PLK1 (polo like kinase 1)
- PLK4 (polo like kinase 4)
- POC5 (POC5 centriolar protein)
- POLD1 (DNA polymerase delta 1, catalytic subunit)
- POLQ (DNA polymerase theta)
- POU2F1 (POU class 2 homeobox 1)
- PRC1 (protein regulator of cytokinesis 1)
- PTTG1 (PTTG1 regulator of sister chromatid separation, securin)
- PTTG2 (pituitary tumor-transforming 2)
- PTTG3P (pituitary tumor-transforming 3, pseudogene)
- RACGAP1 (Rac GTPase activating protein 1)
- RBMX (RNA binding motif protein X-linked)
- REEP4 (receptor accessory protein 4)
- RNF26 (ring finger protein 26)
- RTKN2 (rhotekin 2)
- SCLT1 (sodium channel and clathrin linker 1)
- SGO2 (shugoshin 2)
- SHCBP1 (SHC binding and spindle associated 1)
- SKA1 (spindle and kinetochore associated complex subunit 1)
- SLC25A40 (solute carrier family 25 member 40)
- SLF1 (SMC5/6 complex localization factor 1)
- SMC2 (structural maintenance of chromosomes 2)
- SMC4 (structural maintenance of chromosomes 4)
- SPC25 (SPC25 component of NDC80 kinetochore complex)
- SPDL1 (spindle apparatus coiled-coil protein 1)
- SRBD1 (S1 RNA binding domain 1)
- SUZ12 (SUZ12 polycomb repressive complex 2 subunit)
- TCERG1 (transcription elongation regulator 1)
- TMPO (thymopoietin)
- TOP1 (DNA topoisomerase I)
- TPX2 (TPX2 microtubule nucleation factor)
- TRAIP (TRAF interacting protein)
- TTK (TTK protein kinase)
- UACA (uveal autoantigen with coiled-coil domains and ankyrin repeats)
- UBE2C (ubiquitin conjugating enzyme E2 C)
- UBE2S (ubiquitin conjugating enzyme E2 S)
- WBP11 (WW domain binding protein 11)
- WEE1 (WEE1 G2 checkpoint kinase)
- ZNF689 (zinc finger protein 689)

Set: PMC3874167-supp Gkt849 Supplement Table S1.xls-DREAM - CHR-Gene Name KCNIP3
Study: PMC3874167
